FBXW7
Homo sapiens, Harmonizome dataset Pathway Commons Protein-Protein Interactions

F-box and WD repeat domain containing 7, E3 ubiquitin protein ligase. This gene encodes a member of the F-box protein family which is characterized by an approximately 40 amino acid motif, the F-box. The F-box proteins constitute one of the four subunits of ubiquitin protein ligase complex called SCFs (SKP1-cullin-F-box), which function in phosphorylation-dependent ubiquitination. The F-box proteins are divided into 3 classes: Fbws containing WD-40 domains, Fbls containing leucine-rich repeats, and Fbxs containing either different protein-protein interaction modules or no recognizable motifs. The protein encoded by this gene was previously referred to as FBX30, and belongs to the Fbws class; in addition to an F-box, this protein contains 7 tandem WD40 repeats. This protein binds directly to cyclin E and probably targets cyclin E for ubiquitin-mediated degradation. Mutations in this gene are detected in ovarian and breast cancer cell lines, implicating the gene's potential role in the pathogenesis of human cancers. Multiple transcript variants encoding different isoforms have been found for this gene. [provided by RefSeq, Mar 2012] (NCBI Entrez Gene Database, 55294)

Link: http://www.ncbi.nlm.nih.gov/gene/55294
Set type: interacting protein
Association: protein-protein associations from low-throughput or high-throughput protein-protein interaction data
Measurement: association by data aggregation

Genes (320):
AASS, ABCB7, ACOT8, ACTL6A, AKAP8, AKAP8L, ALDH18A1, ALDH1B1, ARF4, ARHGEF2, ARL1, ARL6IP1, ASS1, ATP1A1, ATP2A2, ATP5F1C, ATP5MF, AURKA, AURKB, BCR, BTG1, C1QBP, CCDC6, CCN1, CCNC,
CCNE1, CCNE2, CCT2, CCT3, CCT4, CCT5, CCT6A, CCT8, CDC34, CDK1, CDK2, CEPT1, CHD4, CHTF18, CHUK, COPG1, COPG2, CREB3L1, CREB3L2, CSE1L, CSF3R, CUL1, DAB2IP, DCLRE1C, DDX1,
DDX20, DDX3X, DDX52, DHX15, DIMT1, DNAJA2, DNAJA3, DNAJB6, DPM1, DYNC1H1, EBNA1BP2, EEF1G, EFTUD2, EIF3A, EIF3E, EIF3I, EIF4A1, EIF4ENIF1, ELP1, EP400, ERCC3, ETFA, EYA1, FANCD2, FBL,
FBXW8, GANAB, GCDH, GCN1, GLMN, GSK3B, GTF2I, GTF3C1, GTF3C2, GTF3C3, GTF3C4, H2BC13, HACL2, HADHB, HASPIN, HDAC1, HDAC2, HELLS, HEY1, HIF1A, HIGD1A, HIPK2, HNRNPA0, HNRNPF, HNRNPK,
HSP90AA1, HSP90AB1, HSPB1, HSPD1, HSPH1, HUWE1, IDH3A, IDH3B, IDH3G, IGF2BP1, IGF2BP2, IKBKB, IKBKG, IPO13, IPO4, IPO7, IPO9, IQGAP2, IQGAP3, IRAK1, IRS4, JAG1, JUN, KLF2, KLF5,
KPNA2, KPNA4, KPNB1, LINGO1, LMNA, LONP1, LRPPRC, MAP3K14, MAP4K1, MAPKAP1, MARS1, MAX, MCM7, MDM2, MED1, MED10, MED11, MED12, MED13, MED13L, MED14, MED15, MED16, MED17, MED19,
MED20, MED21, MED22, MED23, MED24, MED27, MED28, MED29, MED30, MED31, MED4, MED6, MED8, MED9, MMS19, MMS22L, MOGS, MRPS22, MRPS34, MSH2, MSH3, MSH6, MTOR, MYB, MYBBP1A,
MYC, MYCN, MYO5C, MYO9A, MYO9B, NCOA3, NDUFA5, NDUFA8, NDUFS1, NDUFS2, NDUFS3, NEK9, NFE2L1, NFKB2, NONO, NOP56, NOTCH1, NOTCH2, NOTCH3, NOTCH4, NUCLEOLIN, NUDCD2, NUP133, NUP153, OAT,
P4HA1, PCBP1, PELO, PIN1, PLK1, PLK2, PLOD3, POLD1, POLE, POLR2A, POLR2B, PPARGC1A, PPP1CA, PPP6C, PPT1, PRKCA, PRKCI, PRKDC, PRKN, PRPF6, PSEN1, PSMA1, PSMA2, PSMA3, PSMA4,
PSMA5, PSMA7, PSMB1, PSMB3, PSMB4, PSMB5, PSMC1, PSMC2, PSMC3, PSMC4, PSMC6, PSMD2, PSMD3, PSMD4, PSME4, PTEN, PTGES2, PTPN14, RACK1, RAF1, RANBP2, RBX1, REL, RELA, REST,
RFC2, RFC3, RFC5, RFLNA, RICTOR, RNGTT, RNH1, RPN1, RPN2, RPP30, RUVBL1, RUVBL2, SARS1, SEC16A, SEC61A1, SGK1, SHOC2, SHPRH, SKP1, SLC25A1, SLC25A11, SLC25A12, SLC25A13, SLIT2, SMARCA5,
SMARCC1, SMC2, SMC4, SNRNP200, SPTLC1, SQOR, SQSTM1, SREBF1, SREBF2, SSR4, STOML1, SUCLG1, SUMF2, TCP1, TMPO, TOP1, TOP2A, TP63, TRIM28, TRMT1L, TRRAP, TTC27, TUBA4A, TUBG1, TUBGCP2,
U2SURP, UBE2QL1, UBE3C, UBR2, USP28, USP9X, WDR77, WDR97, XPO1, XPO5, XPOT, XRCC5, XRCC6, XRN1, YAP1, YWHAB, YWHAE, YWHAQ, ZNF121, ZNF281
